Organism: Caenorhabditis elegans
Source: ChIP-Atlas target genes
Method: ChIP-seq peaks within 1 kb of the transcription start site, averaged over public experiments; at most 1,000 genes are listed

Genes ranked by mean peak score (339):
frm-5.2, C26H9A.3, Y80D4G.2, Y57G11C.8, C55C3.8, clec-9, Y62E10A.3, nhr-68, H12C20.7, tasp-1, rnf-113, K01G5.10, Y57G11C.1130, rpl-3, T27A8.7, fbxb-58, F39E9.14, egas-1, ins-13, trf-2, ZK1053.2, ins-39, iff-2, F54C9.14, sre-47,
srt-28, C24B9.3, fbxa-75, srz-32, K08D8.6, K08D8.1, Y71A12B.12, clc-23, ZK1248.17, H41C03.3, F44E5.4, tyr-5, rpl-35, rpl-18A, cyc-2.1, Y17G9B.5, egg-5, nlp-4, F59C6.18, fbxb-72, C53C11.4, cdc-48.1, pck-2, epn-1, dhs-25,
D1005.4, D1005.10, lelo-2, set-16, drr-2, cox-5A, Y8A9A.2, rpl-15, K11H12.8, K11H12.1, puf-9, atat-2, ugt-24, C49A9.6, mog-4, hsp-1, fbp-1, C43G2.3, kel-3, drap-1, srv-21, tag-340, nhl-2, serp-1.1, K08F11.1,
Y71F9AR.2, rpl-12, lin-54, Y1A5A.1, C36E8.6, bet-2, C05C10.3, B0284.3, acdh-9, F28A10.13, rab-14, nipi-3, Y59A8B.24, epg-9, srh-246, hlh-11, E01G4.3, F25B5.6, spcs-3, K12H4.5, K12H4.3, rpa-2, ccch-1, srw-82, C17C3.1,
sma-9, elk-2, panl-2, W09C5.12, T13G4.4, spc-1, R11A5.6, Y61B8B.3, cbp-1, ppm-2, his-37, C50F4.6, Y47H10A.4, R04B5.5, C42D4.13, srlf-7, pqn-51, K11D12.14, mtm-3, Y18D10A.4, vwa-8, F11C1.1, wwp-1, rps-3A, ifet-1,
F13C5.2, nhr-58, gln-3, tatn-1, clec-196, lin-66, F16B4.4, adh-1, cts-1, W01C8.5, sym-4, sec-61.G, F32D8.7, F32D8.13, eef-1A.2, ftt-2, R11.4, Y41E3.13, srh-76, lsm-3, kin-14, Y62E10A.13, Y23H5B.3, ugt-20, ubxn-3,
tbc-6, hsp-60, clec-223, cct-8, Y55F3AR.2, T28B8.1, F21C10.10, set-21, rps-28, rpl-7A, kin-29, his-66, his-65, his-58, his-57, his-47, Y41D4B.4, pud-2.2, pud-1.2, pud-1.1, cpr-4, Y43F8B.2, tub-2, mig-38, mdt-26,
ift-43, fut-3, epg-7, Y71G12A.5, F40F11.3, vps-39, tos-1, hsp-3, C15H9.5, ttr-37, F53C11.5, vha-12, eel-1, chd-7, C02E7.7, C02E7.6, slrp-1, rgs-8.2, Y22D7AL.10, unc-82, srv-1, lgg-2, daf-14, pud-2.1, K04C2.3,
scpl-3, T24D3.2, hsp-12.3, T24B8.3, F38E11.9, nra-3, cebp-1, let-70, klc-1, atg-7, zip-1, srh-2, his-9, his-26, his-25, his-14, his-13, his-10, asp-19, F48D6.4, C06B3.7, C06B3.6, ztf-7, haf-9, cls-2,
R107.5, F55H12.7, dpy-23, F46H5.2, F17H10.1, pab-2, din-1, F32D8.12, F32D8.11, gldi-8, ZK1290.5, rpoa-1, rgs-8.1, ntl-11, mif-4, ipla-6, crh-1, ugt-26, mig-5, fmo-2, cct-1, Y54G11A.2, cmtr-1, F17E5.2, mrp-5,
lin-59, Y39E4B.6, tba-1, lgg-1, cox-5B, acs-2, zip-2, F58D5.5, F16G10.6, ubc-6, aka-1, tba-2, pyc-1, nhr-35, dpf-3, Y62H9A.7, C47B2.2, trap-2, rpl-11.2, ile-2, meic-1, tim-1, nhr-34, Y75B8A.23, Y56A3A.33,
dgat-2, zip-9, nurf-1, ntl-2.1, T08G5.3, F17C11.26, hmg-1.2, col-125, sec-15, ZC506.1, C28G1.2, zyg-11, nhr-66, hsp-25, H28G03.2, F31F7.1, prmt-5, supr-1, prp-19, ipla-3, glit-1, emb-1, dnj-28, dnj-14, cnk-1,
K10D2.5, F47D12.9, scd-1, fat-6, ZK822.9, miz-1, Y105C5A.1272, Y105C5A.1268, F46G10.1, F18E3.13, F18E3.12, cey-1, F56H9.2, nfm-1, gpd-3, wdr-23, R13A5.7, F17C11.4, gsy-1, fbxa-83, Y97E10AR.1, Y49A3A.3, let-526, mans-1, slc-25A42,
nhr-14, hphd-1, cfim-1, str-52, srbc-20, nrde-2, atad-3, asns-2, icd-2, best-18, Y53F4B.39, lin-9, ahcy-1, cal-5

Factor: nhr-10 (Nuclear hormone receptor family member nhr-10)
